Organism: Homo sapiens
Source: Enrichr library Jensen TISSUES
Set type: genes or proteins expressed in a tissue or cell type
Resource: http://tissues.jensenlab.org/

Genes (10):
- CEP83 (centrosomal protein 83)
- STXBP2 (syntaxin binding protein 2)
- AVPR2 (arginine vasopressin receptor 2)
- AVP (arginine vasopressin)
- ATP11A (ATPase phospholipid transporting 11A)
- EDN1 (endothelin 1)
- TSC22D4 (TSC22 domain family member 4)
- TSC22D2 (TSC22 domain family member 2)
- AQP2 (aquaporin 2)
- XK (X-linked Kx blood group antigen, Kell and VPS13A binding protein)

Set: IMCD_cell
